Gene set: ang
Organism: Homo sapiens
Source: Harmonizome dataset GeneRIF Biological Term Annotations
Set type: biological term
Association: gene-biological term associations from literature-supported statements describing functions of genes
Measurement: association by literature curation
angiogenin, ribonuclease, RNase A family, 5. The protein encoded by this gene is an exceedingly potent mediator of new blood vessel formation. It hydrolyzes cellular tRNAs resulting in decreased protein synthesis and is similar to pancreatic ribonuclease. In addition, the mature peptide has antimicrobial activity against some bacteria and fungi, including S. pneumoniae and C. albicans. Alternative splicing results in two transcript variants encoding the same protein. This gene and the gene that encodes ribonuclease, RNase A family, 4 share promoters and 5' exons. Each gene splices to a unique downstream exon that contains its complete coding region. [provided by RefSeq, Aug 2014] (NCBI Entrez Gene Database, 283)

Genes (136):
- SOCS3 (suppressor of cytokine signaling 3)
- MTOR (mechanistic target of rapamycin kinase)
- CTTN (cortactin)
- JUN (Jun proto-oncogene, AP-1 transcription factor subunit)
- STAT3 (signal transducer and activator of transcription 3)
- SLC35C1 (solute carrier family 35 member C1)
- SYK (spleen associated tyrosine kinase)
- MIF (macrophage migration inhibitory factor)
- CREB1 (cAMP responsive element binding protein 1)
- HSPB1 (heat shock protein family B (small) member 1)
- C3 (complement C3)
- GJA1 (gap junction protein alpha 1)
- BMP6 (bone morphogenetic protein 6)
- THBS1 (thrombospondin 1)
- KCNH2 (potassium voltage-gated channel subfamily H member 2)
- ARF6 (ARF GTPase 6)
- DUSP1 (dual specificity phosphatase 1)
- VAPB (VAMP associated protein B and C)
- PLCB1 (phospholipase C beta 1)
- SELL (selectin L)
- PLCG1 (phospholipase C gamma 1)
- CCL2 (C-C motif chemokine ligand 2)
- SLC22A6 (solute carrier family 22 member 6)
- LRP1 (LDL receptor related protein 1)
- CLCN3 (Cl-/H+ antiporter 3)
- IGF1 (insulin like growth factor 1)
- ADIPOQ (adiponectin, C1Q and collagen domain containing)
- SLC4A4 (solute carrier family 4 member 4)
- RNASE2 (ribonuclease A family member 2)
- RAC1 (Rac family small GTPase 1)
- ADM (adrenomedullin)
- RELA (RELA proto-oncogene, NF-kB subunit)
- PLSCR1 (phospholipid scramblase 1)
- STAT1 (signal transducer and activator of transcription 1)
- PTEN (phosphatase and tensin homolog)
- TARDBP (TAR DNA binding protein)
- SMAD2 (SMAD family member 2)
- REN (renin)
- MMP1 (matrix metallopeptidase 1)
- ESRRG (estrogen related receptor gamma)
- LEP (leptin)
- SRC (SRC proto-oncogene, non-receptor tyrosine kinase)
- ANGPT1 (angiopoietin 1)
- RGS2 (regulator of G protein signaling 2)
- FDPS (farnesyl diphosphate synthase)
- MAPK14 (mitogen-activated protein kinase 14)
- ADAM17 (ADAM metallopeptidase domain 17)
- RHOA (ras homolog family member A)
- PPARD (peroxisome proliferator activated receptor delta)
- PTGS2 (prostaglandin-endoperoxide synthase 2)
- SOD1 (superoxide dismutase 1)
- PIK3R1 (phosphoinositide-3-kinase regulatory subunit 1)
- ANG (angiogenin)
- CAMLG (calcium modulating ligand)
- SCARB1 (scavenger receptor class B member 1)
- SIRT1 (sirtuin 1)
- ANO1 (anoctamin 1)
- IL6 (interleukin 6)
- ATP6AP2 (ATPase H+ transporting accessory protein 2)
- NPPB (natriuretic peptide B)
- AGTR2 (angiotensin II receptor type 2)
- TP53 (tumor protein p53)
- CRP (C-reactive protein)
- MMP14 (matrix metallopeptidase 14)
- MMP2 (matrix metallopeptidase 2)
- PDIA3 (protein disulfide isomerase family A member 3)
- MYH11 (myosin heavy chain 11)
- NFATC2 (nuclear factor of activated T cells 2)
- CMA1 (chymase 1)
- EGFR (epidermal growth factor receptor)
- TGFB1 (transforming growth factor beta 1)
- AHCYL1 (adenosylhomocysteinase like 1)
- FHL3 (four and a half LIM domains 3)
- PLA2G10 (phospholipase A2 group X)
- PTPN11 (protein tyrosine phosphatase non-receptor type 11)
- JAK2 (Janus kinase 2)
- APLN (apelin)
- TNF (tumor necrosis factor)
- FOXO1 (forkhead box O1)
- PRRX2 (paired related homeobox 2)
- STAR (steroidogenic acute regulatory protein)
- HPX (hemopexin)
- ARRB2 (arrestin beta 2)
- MAS1L (MAS1 proto-oncogene like, G protein-coupled receptor)
- CXCL8 (C-X-C motif chemokine ligand 8)
- ACE2 (angiotensin converting enzyme 2)
- FLT1 (fms related receptor tyrosine kinase 1)
- MAPK1 (mitogen-activated protein kinase 1)
- B2M (beta-2-microglobulin)
- ANGPT2 (angiopoietin 2)
- AGT (angiotensinogen)
- NR3C2 (nuclear receptor subfamily 3 group C member 2)
- AGTR1 (angiotensin II receptor type 1)
- PRKCD (protein kinase C delta)
- CALCA (calcitonin related polypeptide alpha)
- NOX4 (NADPH oxidase 4)
- EPHX2 (epoxide hydrolase 2)
- DRD5 (dopamine receptor D5)
- CDKN1A (cyclin dependent kinase inhibitor 1A)
- HMOX1 (heme oxygenase 1)
- VEGFA (vascular endothelial growth factor A)
- NFKB1 (nuclear factor kappa B subunit 1)
- GHRL (ghrelin and obestatin prepropeptide)
- MIR409 (microRNA 409)
- ACE (angiotensin I converting enzyme)
- ENPEP (glutamyl aminopeptidase)
- APLNR (apelin receptor)
- LNPEP (leucyl and cystinyl aminopeptidase)
- MAPK8 (mitogen-activated protein kinase 8)
- NCF1C (neutrophil cytosolic factor 1C (pseudogene))
- MIR802 (microRNA 802)
- PTPN1 (protein tyrosine phosphatase non-receptor type 1)
- MAS1 (MAS1 proto-oncogene, G protein-coupled receptor)
- COL1A1 (collagen type I alpha 1 chain)
- PRKCA (protein kinase C alpha)
- RNASE4 (ribonuclease A family member 4)
- BSG (basigin (Ok blood group))
- OLR1 (oxidized low density lipoprotein receptor 1)
- PLG (plasminogen)
- CYP11B2 (cytochrome P450 family 11 subfamily B member 2)
- HSD11B2 (hydroxysteroid 11-beta dehydrogenase 2)
- HIF1A (hypoxia inducible factor 1 subunit alpha)
- NOS3 (nitric oxide synthase 3)
- FUS (FUS DNA/RNA binding protein)
- KL (klotho)
- AKT1 (AKT serine/threonine kinase 1)
- UTS2R (urotensin 2 receptor)
- MAPK7 (mitogen-activated protein kinase 7)
- CTCF (CCCTC-binding factor)
- PPP3CA (protein phosphatase 3 catalytic subunit alpha)
- MRGPRD (MAS related GPR family member D)
- CCN2 (cellular communication network factor 2)
- MEF2C (myocyte enhancer factor 2C)
- NOX5 (NADPH oxidase 5)
- AGTRAP (angiotensin II receptor associated protein)
- MRGPRX2 (MAS related GPR family member X2)
